Organism: Mus musculus
Source: Rat Genome Database disease ontology annotations
Evidence codes: IAGP association of genotype and phenotype; ISO sequence orthology

Genes annotated directly (1):
- Ano5 (anoctamin 5): IAGP from MouseDO; ISO from OMIM; ISO from ClinVar PMID:15124103; 3 more

Disease: gnathodiaphyseal dysplasia
An osteochondrodysplasia characterized by cementoosseous lesions of the jawbones, bone fragility, bowing/cortical thickening of tubular bones, and diaphyseal sclerosis of long bones that has material basis in heterozygous mutation in the ANO5 gene on chromosome 11p14.3.
Identifier: DOID:0111533
Synonyms: GDD; gnathodiaphyseal sclerosis; Levin syndrome 2; osteogenesis imperfecta, Levin type; osteogenesis imperfecta with unusual skeletal lesions
Parent terms: is a autosomal dominant disease; is a osteogenesis imperfecta; is a Jaw Abnormalities
